Curated Gene Ontology annotations of one organism
Evidence codes: ISS sequence or structural similarity

mitochondrial inner membrane (cellular component, GO:0005743)
- MT-CYB (Cytochrome b): located in, ISS
- MT-CO2 (Cytochrome c oxidase subunit 2): located in, ISS

respiratory chain complex IV (cellular component, GO:0045277)
- MT-CO2: part of, ISS

cytochrome-c oxidase activity (molecular function, GO:0004129)
- MT-CO2: enables, ISS; contributes to, ISS

Organism: Tamias canipes
